Organism: Homo sapiens
Source: Alliance of Genome Resources disease annotations
Evidence codes: IAGP association of genotype and phenotype; IDA direct assay; IEA electronic annotation; IEP expression pattern; IMP mutant phenotype

Associated genes (45):
- CACNA1C (calcium voltage-gated channel subunit alpha1 C): implicated via orthology, IEA based on egl-19 (Cel)
- CACNA1D (calcium voltage-gated channel subunit alpha1 D): implicated via orthology, IEA based on egl-19 (Cel)
- CACNA1F (calcium voltage-gated channel subunit alpha1 F): implicated via orthology, IEA based on egl-19 (Cel)
- CACNA1S (calcium voltage-gated channel subunit alpha1 S): implicated via orthology, IEA based on egl-19 (Cel)
- CAPN1 (calpain 1): implicated via orthology, IEA based on clp-1 (Cel)
- CAPN11 (calpain 11): implicated via orthology, IEA based on clp-1 (Cel)
- CAPN12 (calpain 12): implicated via orthology, IEA based on clp-1 (Cel)
- CAPN13 (calpain 13): implicated via orthology, IEA based on clp-1 (Cel)
- CAPN14 (calpain 14): implicated via orthology, IEA based on clp-1 (Cel)
- CAPN2 (calpain 2): implicated via orthology, IEA based on clp-1 (Cel)
- CAPN3 (calpain 3): implicated via orthology, IEA based on clp-1 (Cel)
- CAPN8 (calpain 8): implicated via orthology, IEA based on clp-1 (Cel)
- CAPN9 (calpain 9): implicated via orthology, IEA based on clp-1 (Cel)
- CTNNAL1 (catenin alpha like 1): implicated via orthology, IEA based on ctn-1 (Cel)
- CTSS (cathepsin S): implicated via orthology, IEA based on Ctss (Mmu)
- DAG1 (dystroglycan 1): implicated, IDA PMID:15833425 | marker, IEP PMID:7630355; IEP PMID:11445638
- DMD (dystrophin): implicated, IAGP PMID:3055295; IDA PMID:24010700; IAGP | marker, IEP PMID:23975932 | implicated via orthology, IEA based on Dmd (Mmu), Dmd (Rno), Dys (Dme), dmd (Dre), dys-1 (Cel)
- DRP2 (dystrophin related protein 2): implicated via orthology, IEA based on Dys (Dme), dys-1 (Cel)
- DTNA (dystrobrevin alpha): implicated via orthology, IEA based on dyb-1 (Cel)
- DTNB (dystrobrevin beta): implicated via orthology, IEA based on dyb-1 (Cel)
- EML1 (EMAP like 1): implicated via orthology, IEA based on elp-1 (Cel)
- EML2 (EMAP like 2): implicated via orthology, IEA based on elp-1 (Cel)
- EML3 (EMAP like 3): implicated via orthology, IEA based on elp-1 (Cel)
- EML4 (EMAP like 4): implicated via orthology, IEA based on elp-1 (Cel)
- EML5 (EMAP like 5): implicated via orthology, IEA based on elp-1 (Cel)
- ITGA7 (integrin subunit alpha 7): implicated, IMP PMID:23319059
- KCNMA1 (potassium calcium-activated channel subfamily M alpha 1): implicated via orthology, IEA based on slo-1 (Cel)
- KCNU1 (potassium calcium-activated channel subfamily U member 1): implicated via orthology, IEA based on slo-1 (Cel)
- MYF5 (myogenic factor 5): implicated via orthology, IEA based on hlh-1 (Cel)
- MYF6 (myogenic factor 6): implicated via orthology, IEA based on hlh-1 (Cel)
- MYOD1 (myogenic differentiation 1): implicated via orthology, IEA based on hlh-1 (Cel)
- MYOG (myogenin): implicated via orthology, IEA based on hlh-1 (Cel)
- NOS1 (nitric oxide synthase 1): marker, IEP PMID:9542584
- NOS1AP (nitric oxide synthase 1 adaptor protein): implicated via orthology, IEA based on dyc-1 (Cel)
- PLA2G6 (phospholipase A2 group VI): marker, IEP PMID:22934738
- SLC6A14 (solute carrier family 6 member 14): implicated via orthology, IEA based on snf-6 (Cel)
- SLC6A5 (solute carrier family 6 member 5): implicated via orthology, IEA based on snf-6 (Cel)
- SNTA1 (syntrophin alpha 1): implicated via orthology, IEA based on stn-1 (Cel)
- SNTB1 (syntrophin beta 1): implicated via orthology, IEA based on stn-1 (Cel)
- SNTB2 (syntrophin beta 2): implicated via orthology, IEA based on stn-1 (Cel)
- SNTG1 (syntrophin gamma 1): implicated via orthology, IEA based on stn-2 (Cel)
- SNTG2 (syntrophin gamma 2): implicated via orthology, IEA based on stn-2 (Cel)
- STUB1 (STIP1 homology and U-box containing protein 1): implicated via orthology, IEA based on chn-1 (Cel)
- TIMP2 (TIMP metallopeptidase inhibitor 2): marker, IEP PMID:15616792
- UTRN (utrophin): implicated via orthology, IEA based on Dys (Dme), dys-1 (Cel)

Disease: Duchenne muscular dystrophy
A muscular dystrophy that has material basis in X-linked mutations in the DMD gene found on the X chromosome. It is characterized by rapidly progressing muscle weakness and muscle atrophy initially involving the lower extremities and eventually affecting the whole body. It affects males whereas females can be carriers. The symptoms start before the age of six and may appear at infancy.
Identifier: DOID:11723
Synonyms: childhood pseudohypertrophic muscular dystrophy; DMD; Duchenne and Becker muscular dystrophy; Duchenne-Becker muscular dystrophy; Duchenne type progressive muscular dystrophy; DYSTROPHINOPATHIES
Parent terms: is a X-linked recessive disease; is a muscular dystrophy
